microRNA set: SGO2
Species: Homo sapiens
Database: miEAA, miRTarBase mature

microRNAs (10):
hsa-miR-192-5p, hsa-miR-215-5p, hsa-miR-335-3p, hsa-miR-3613-3p, hsa-miR-375-3p, hsa-miR-548ac, hsa-miR-548bb-3p, hsa-miR-548d-3p, hsa-miR-548h-3p, hsa-miR-548z
